hsa-miR-4753-3p
Homo sapiens, Harmonizome dataset TargetScan Predicted Nonconserved microRNA Targets

Link: http://www.targetscan.org/cgi-bin/targetscan/vert_70/targetscan.cgi?mirg=hsa-miR-4753-3p
Set type: microRNA
Association: target gene-microRNA associations predicted using nonconserved miRNA seed sequences
Measurement: association by computational motif search

Genes (767):
RBM26, CP, NELL1, TLE1, ATG4C, ISG15, MERTK, FOXD4L4, FOXD4L5, DDX31, AIMP1, VPS33A, SEC11C, NIPBL, DNAJC7, CAMSAP3, NLGN4X, MRPS34, CRYBA4, UQCR11, UBIAD1, MRPL9, GREB1, THOC2, SI,
KIF2C, RPTN, SOBP, BBS7, LINC02915, RBM20, COX11, DSCAM, PIGN, PLAA, TMEM165, IQUB, COPRS, SARNP, PLN, CD300LD-AS1, RPIA, CLDN11, ARID3A, KCNRG, ELN, RUFY2, HEATR4, SLCO1B3, PLEKHA8,
ARHGAP28, STAP1, CALHM1, ACP7, ZNF471, LRRTM4, MRPL19, POLR3B, CUL3, RPP30, PCDHB7, LCP1, DMD, ARL13A, ZWILCH, AADAT, LNP1, PRAME, C9orf72, ZNF90, FRMD7, SPDYE6, CREM, SDHAF2, MDFIC,
SOX4, ZNF618, LITAF, TIRAP, FZD10, RAD51B, SPP1, ARL4A, SWT1, SULT1C2, GRIP2, DDX21, RBM44, CEP83, CIMIP6, EIF2S1, DPY19L2, ACSM2B, RNF175, HUS1, DECR2, ZNF268, TTR, SNRPD1, ELAPOR2,
KATNAL2, TMEM132C, TNPO3, YWHAB, GALNT14, ALDOB, LRRC1, XPOT, SNX14, FYB2, PSMB1, KLHL28, LOX, MYCT1, SLC1A1, TRIM71, MCF2L, CAMK2N1, KIF5B, COMMD3-BMI1, FLVCR2, MLEC, LYST, SLC16A14, RCBTB2,
PLAGL2, SLC49A4, KASH5, NLRC3, KMT2A, METTL16, CROT, LINGO1, DCDC1, CELF2, PATL2, GCNT2, GPR6, MSX1, TSC22D2, GRP, SHLD2, PCDH17, ZNF80, HOXA5, RNF126, DNAJB4, HPRT1, TMTC4, SPATA9,
AHCY, BMI1, SUPT4H1, EBPL, SP100, DCUN1D1, KL, CXCL3, NAP1L1, INTS6, SYCP2, NDNF, CPNE6, DDX47, NUS1, AMD1, CPED1, FIBIN, CBLB, GRIP1, SLC39A8, CD36, PHC3, SOWAHB, IL17RD,
IHO1, FOXO1, GPRIN3, CFAP91, SPEM2, ZNF880, CLCN3, NEDD4L, DDX27, ZNF354C, MED13, MYCL, SLCO1B1, PRKAR1A, ASCL1, FPR2, ADGRG7, WDR91, TNF, CREG1, PCDHB12, KLRF1, IRX5, MED20, FCRL4,
ZNF23, ZMYND8, EDC3, IFIT1, PDHA2, PKIB, MYH9, SMAP1, KCNK6, PDHX, TRIQK, TNFRSF11B, PI4KA, SAPCD2, ALKBH8, PCDHB4, RALYL, UTP3, RIDA, FKBPL, PROK2, STIMATE, CCDC126, LOC100506388, GRAMD1B,
HACE1, STXBP1, HOXC8, ULBP2, MINDY3, VPS13C, FEM1A, PDSS2, LOC389831, TXNDC12, RAB3B, NATD1, GATA3, SLC35F3, ALG6, ANXA6, MPDZ, MGLL, WNT16, SLC10A1, WDR59, TASP1, ZCCHC8, CCSER1, CES2,
MME, SDHD, SMYD2, GABRA3, NAB1, ANGPT1, AKIP1, OTC, CCT4, PRKDC, FA2H, ARV1, ISM1, TM6SF1, THAP1, CDX2, QRFPR, PPP1R9A, PEX13, OLFM4, CRH, CLEC2D, FGD5, GIPC2, SKIC8,
SELENOT, SLC4A9, MISO1, ACADL, EPM2AIP1, TOMM22, CCBE1, RAB13, MAP3K5, FARS2, LAMA4, LAMTOR2, TMEM41A, GSPT2, COG2, LRRC66, G2E3, CCDC91, PCDHB16, STXBP3, CCDC14, ANKHD1, DTNA, MYO6, PPP1R15B,
LYRM2, TIMM17A, KLHL34, RASSF5, STARD8, PRPF38A, ZFP36L1, GON7, C2CD2, CSKMT, SUSD1, MCU, RIBC1, LMOD2, RIMS1, ABLIM1, ZNF605, NSD3, DIABLO, BCL2L11, THOP1, RGS18, NMD3, COL12A1, HS3ST5,
EDNRB, HOMEZ, INPP5A, POTEM, TMEM87A, C2orf15, COCH, ZNF2, ZNF514, SPTLC1, SCUBE2, PIN4, SCFD2, TFDP1, TUBD1, RABEP1, ALKBH1, PCOTH, NOTUM, IQGAP2, LRIT3, LGR6, ERC1, PLAC1, REN,
ZNF610, LONRF1, SNRPC, BCAS2, TCP10L, LIMS1, COL11A2, LYSMD1, PNPLA5, CLEC4D, CHMP2A, PLXNA4, GBF1, SPTSSA, CLXN, ENOX2, PCYOX1L, ZNF462, PALM2AKAP2, DARS1, DNAJC14, SNX21, TEX29, OSER1, LMNTD1,
FCER1A, ADRB2, PCMTD1, ZNF415, PPP2R2B, C3orf62, PLPPR4, MFSD8, MROH8, TTC19, BACE1, RAB4A, FGFR2, AVIL, CUL4A, BPNT2, TCF7L1, ARG1, PAX2, SIGLEC1, KCNC2, SLC30A7, SCRN3, ARL11, RNASE11,
FOXQ1, ZBTB8B, PDGFRA, FREM1, SLC25A41, SEPTIN8, BORCS8, COL8A1, MTX3, SAMD9L, SEMA3C, SEMA3E, DDX55, ABCD4, STX16, KTI12, TENM1, MPHOSPH6, RASA4, SDK2, LRIG3, RALB, CDK12, DPH3, SYT4,
VPS13A, NTM, ANKIB1, VCAN, RB1CC1, OR11A1, ZBTB1, ANO3, PITX2, ERG, ADM, CLLU1-AS1, TRIM5, PDE4B, ABCG2, WDR20, TET2, CPLANE1, FAXDC2, TMEM80, MCFD2, WDR27, PUS10, RBBP6, ZC2HC1A,
MAP3K13, ACER3, CFL2, DRAM1, CD47, NLK, CHRNA2, ADGRF5, CTBS, LRRN2, CCR9, BLTP3A, PPID, SLC11A2, NFKB1, SMS, TULP3, TCERG1, TCF21, BBS4, PPP2CB, CDC25A, ZMYND11, STAMBP, FAABTP,
TRMO, CLDND1, RFPL4B, STAG3, PLCL2, CYP27C1, USP29, FCGR2B, NXPH2, ENAM, ARHGAP6, HSD17B13, KNG1, HOXC5, ZNF721, RBM28, DNAJC3, HOXA13, RNF213, TMED7-TICAM2, CREG2, TMED7, INTS6L, GCG, POLR3E,
DIAPH2, EIF2B5, PTPRN2, PTPDC1, SOX2, CCL14, POU2F2, ZNF593, GRHL1, TNPO1, FNDC3B, ZNF236, NRXN3, FBXO8, CFLAR, NAV2, TICAM2, SLC34A2, ZBED8, TNFSF15, BAMBI, HEG1, DEUP1, MMP13, TFAP2E,
PLS1, EYS, FAM117B, PDE3A, SHOX, AMMECR1L, SLC5A12, CXCL5, EHD4, IRX2, MUC21, TNS2, SLC1A3, PRRG4, RPS10-NUDT3, NOTCH2, TMLHE, UBAP2L, BRINP1, NUPR2, F2RL3, NCOR1, ZNF582, PDHA1, ASS1,
NUDT3, RLBP1, PLXNA2, PACRGL, VAMP4, TMEM196, PTER, TMPRSS11BNL, HEMK2, PCMTD2, H2BC12, ABCB5, DIAPH1, MGP, FKTN, HOXC6, ADGRG5, SLC10A3, ODF2L, EFCAB13, SLA2, METTL15, ADAMTS3, RUNDC3B, IQCJ-SCHIP1,
SANBR, CA5A, NRG1, SDCCAG8, RAB12, PPM1A, TLCD4, POF1B, BCKDHB, PLA2G12A, IQCJ, TMEM41B, BOLA1, HMGCLL1, SCHIP1, SCYL2, SEMG1, SIX4, TRIP12, LAMP2, PHACTR2, ITPR2, KIAA0319L, FPGT, PHTF2,
OSTC, OR2H2, NLGN4Y, CAMSAP1, MDM2, SYNGR4, PDE4DIP, VPS26A, LARP4, R3HCC1L, CBY2, PARPBP, MUCL3, GPR65, FGF18, MTFR1L, WDR5B, SUSD2, PHF20L1, PNMA3, CUL4B, RIMBP2, DHRS3, ZCCHC7, ZNF746,
PTGES3, BCLAF1, CCL8, BKGD, ZFX, ELL, MYO3B, NUP50, BTBD7, FCGR1A, ZNRF3, MTDH, RSAD2, ATP11B, TSPY2, MARCHF9, VIP, ANGEL2, TAF1A, TNFSF8, TREML4, SLC25A17, NPHS2, HIRA, PCNX1,
GATA5, ZNF583, CISD1, CCND1, TARS1, DHCR24, GCNT3, PABIR2, CRCP, EPB41L3, NRG2, STK38, TSPY1, A4GNT, CSTF3, UBR5, ZBTB7C, LHX4, ACSM2A, ACSL1, CDC42EP3, ZSCAN31, TCAIM, RNF138, MECOM,
AASS, ZSWIM5, CFAP44, CRLF3, SHPK, CCNJ, SLC4A10, PDZD2, LZTFL1, SYN3, DES, ZNF850, FAM3C, ZNF136, DRICH1, DIXDC1, MAP7, TSPY4, SLC44A5, ICOS, PARP14, C18orf54, FLG2, AKR1B1, FANCM,
PIK3C2B, FN3KRP, HRH1, C9orf40, SLC60A2, EIF2A, DCUN1D3, SPTBN1, SH3BGRL, PDS5A, MFSD12, CD55, CAB39L, UTY, INTU, PKP4, STXBP5L, LOC643802, SLC35G1, SPIRE1, APOA5, PARP15, SLC26A4, GPR55, VTA1,
LY75, AOPEP, ZNF138, KLHL23, GPX8, IL36RN, PPP1R12B, PCSK1, PHOSPHO2-KLHL23, SLC35D2, CCL16, FMN1, SPPL2C, NPAS2, ARCN1, SNCAIP, WASHC2C, AFTPH, GPT2, ABCA12, AGFG2, CEP126, TARS3, CMKLR1, SYAP1,
DCP1A, TTN, BIVM, SPTSSB, LCORL, FAM181B, DMRT3, ABHD17B, ADSS2, CNTLN, TUBB6, PLEKHA1, WASF3, ABI1, IL7, STK36, GALR1
